GO term: regulation of systemic arterial blood pressure
Species: Macaca mulatta
Database: Gene Ontology annotations
Description: The process that modulates the force with which blood travels through the systemic arterial circulatory system. The process is controlled by a balance of processes that increase pressure and decrease pressure.
Identifier: GO:0003073
Parent terms: is a regulation of blood pressure
Child terms with annotated genes: nervous system process involved in regulation of systemic arterial blood pressure (2); regulation of systemic arterial blood pressure mediated by a chemical signal (25); renal system process involved in regulation of systemic arterial blood pressure (1); positive regulation of systemic arterial blood pressure (3); negative regulation of systemic arterial blood pressure (7); regulation of renin secretion into blood stream (4)
Aspect: biological process
Evidence codes: IBA biological aspect of ancestor; IEA electronic annotation

Genes annotated directly (2):
- ADM (adrenomedullin): involved in, IBA; IEA
- DDAH1 (dimethylarginine dimethylaminohydrolase 1): involved in, IEA

Genes annotated directly: involved in, IBA (5):
- ADM2 (adrenomedullin 2)
- ADM5 (adrenomedullin 5 (putative))
- KLK1 (kallikrein 1)
- KLK3 (kallikrein related peptidase 3)
- LOC719436 (kallikrein-2)

Further genes annotated to more specific terms (35):
- ACE (angiotensin I converting enzyme)
- ACE2 (angiotensin converting enzyme 2)
- ADRB1 (adrenoceptor beta 1)
- ADRB2 (adrenoceptor beta 2)
- ADRB3 (adrenoceptor beta 3)
- AGT (angiotensinogen)
- AGTR1 (angiotensin II receptor type 1)
- ANPEP (alanyl aminopeptidase, membrane)
- ATP6AP2 (ATPase H+ transporting accessory protein 2)
- AVP (arginine vasopressin)
- BMPR2 (bone morphogenetic protein receptor type 2)
- CORIN (corin, serine peptidase)
- CPA3 (carboxypeptidase A3)
- CYP11B2 (cytochrome P450 family 11 subfamily B member 2)
- ECE1 (endothelin converting enzyme 1)
- EDN1 (endothelin 1)
- EDN2 (endothelin 2)
- EDN3 (endothelin 3)
- EDNRB (endothelin receptor type B)
- ENPEP (glutamyl aminopeptidase)
- F2R (coagulation factor II thrombin receptor)
- F2RL1 (F2R like trypsin receptor 1)
- GPR37L1 (G protein-coupled receptor 37 like 1)
- KCNK3 (potassium two pore domain channel subfamily K member 3)
- MME (membrane metalloendopeptidase)
- NOS3 (nitric oxide synthase 3)
- NPPA (natriuretic peptide A)
- NPPB (natriuretic peptide B)
- OR51E2 (olfactory receptor, family 51, subfamily E, member 2)
- PDE1C (phosphodiesterase 1C)
- PRCP (prolylcarboxypeptidase)
- PREP (prolyl endopeptidase)
- REN (renin)
- SERPINF2 (serpin family F member 2)
- SLC2A5 (solute carrier family 2 member 5)
